Organism: Homo sapiens
Source: miEAA, NPInter mature

microRNAs (39):
hsa-miR-106a-3p hsa-miR-106b-3p hsa-miR-1205 hsa-miR-1299 hsa-miR-133a-3p hsa-miR-133b hsa-miR-136-3p hsa-miR-181b-3p hsa-miR-193a-3p hsa-miR-196b-3p hsa-miR-202-3p hsa-miR-20b-3p hsa-miR-219a-1-3p hsa-miR-2276-3p hsa-miR-3065-3p hsa-miR-3074-3p hsa-miR-337-3p hsa-miR-340-5p hsa-miR-382-3p hsa-miR-409-5p hsa-miR-423-5p hsa-miR-425-5p hsa-miR-4262 hsa-miR-4289 hsa-miR-486-3p
hsa-miR-493-3p hsa-miR-495-3p hsa-miR-509-3p hsa-miR-511-5p hsa-miR-519d-3p hsa-miR-526b-3p hsa-miR-544a hsa-miR-573 hsa-miR-601 hsa-miR-613 hsa-miR-618 hsa-miR-657 hsa-miR-671-3p hsa-miR-93-3p

microRNA set: COMMD3
